# GOBP_REGULATION_OF_SODIUM_ION_TRANSPORT

Organism: Mus musculus
Source: MSigDB 2026.2.Mm, GO biological process

regulation of sodium ion transport

Members (85):
Adrb2 Agrn Ahcyl1 Akt1 Akt2 Akt3 Ank3 Arf1 Atp1a1 Atp1b1 Atp1b2 Atp1b3 Atp2b4 Bpifa1 Bpifa5 Camk2d Cav3 Chp1 Cnksr3 Cntn1 Commd1 Cxcl1 Dmd Dmpk Dnm2
Drd2 Drd3 Fgf12 Fgf13 Fgf14 Fxyd1 Fxyd2 Fxyd3 Fxyd4 Fxyd5 Fxyd6 Fxyd7 Gnas Gpd1l Gper1 Ikbkb Kcnq1 Kif5b Mllt6 Nedd4 Nedd4l Nherf1 Nkain1 Nkain2 Nkain3
Nkain4 Nkx2-5 Nos1 Nos3 Osr1 P2rx4 P2rx7 Pcsk9 Per1 Prss8 Ptpn3 Rangrf Scn1b Scn2b Scn3b Scn4b Scn5a Scnn1b Serpine2 Sgk1 Sik1 Slc8a1 Slc9a3 Slmap Snta1
Sptbn4 Stk39 Tesc Tgfb1 Tmem168 Wnk1 Wnk2 Wnk3 Wnk4 Ywhah

Exact source: GO:0002028
